Gene set: Lung-respiratory Goblet Cell
Species: Homo sapiens
Database: Enrichr library Tabula Sapiens
Set type: marker genes of a cell type
Resource: https://tabula-sapiens-portal.ds.czbiohub.org/

Genes (100):
ACTG1, AGR2, ANXA1, ANXA2, B2M, BPIFA1, BPIFB1, CD9, CLU, CXCL17, EEF1A1, FAU, FTH1, FTL, GSTP1, KRT19, KRT7, LCN2, LGALS3, MSMB, MT-ATP6, MT-CO1, MT-CO2, MT-CO3, MT-CYB,
MT-ND1, MT-ND2, MT-ND3, MT-ND4, MT-ND5, PIGR, PTMA, RPL10A, RPL11, RPL12, RPL13A, RPL14, RPL15, RPL18, RPL18A, RPL19, RPL21, RPL27A, RPL28, RPL29, RPL3, RPL30, RPL32, RPL34, RPL35A,
RPL36, RPL37, RPL37A, RPL39, RPL41, RPL5, RPL6, RPL7A, RPL8, RPL9, RPLP0, RPLP1, RPLP2, RPS11, RPS13, RPS14, RPS15, RPS15A, RPS16, RPS18, RPS19, RPS2, RPS20, RPS23, RPS24,
RPS27, RPS27A, RPS28, RPS3, RPS3A, RPS4X, RPS5, RPS6, RPS7, RPS8, RPS9, RPSA, S100A11, S100A6, SCGB1A1, SCGB3A1, SERF2, SERPINB3, SFTPC, SLPI, TFF3, TMSB10, TMSB4X, TPT1, WFDC2
